# rRNA processing

Organism: Gallus gallus
Source: Gene Ontology annotations
Aspect: biological process
Evidence codes: IBA biological aspect of ancestor; IEA electronic annotation; ISS sequence or structural similarity

Any process involved in the conversion of a primary ribosomal RNA (rRNA) transcript into one or more mature rRNA molecules.

Genes annotated directly (1):
- DCAF13 (DDB1 and CUL4 associated factor 13): involved in, IEA; ISS

Genes annotated directly: involved in, IEA (50):
- A0A8V0X950
- BOP1 (block of proliferation 1)
- BRIX1 (BRX1, biogenesis of ribosomes)
- DDX27 (DEAD-box helicase 27)
- DIEXF (digestive organ expansion factor homolog (zebrafish))
- DIMT1 (DIM1 dimethyladenosine transferase 1 homolog)
- DROSHA (drosha ribonuclease III)
- ERI1 (exoribonuclease 1)
- EXOSC3 (exosome component 3)
- FTSJ3 (FtsJ homolog 3)
- GEMIN4 (gem nuclear organelle associated protein 4)
- HEATR1 (HEAT repeat containing 1)
- LAS1L (LAS1 like, ribosome biogenesis factor)
- LOC107051197 (suppressor of SWI4 1 homolog)
- MPHOSPH10 (M-phase phosphoprotein 10)
- MRM1 (mitochondrial rRNA methyltransferase 1)
- MRM2 (mitochondrial rRNA methyltransferase 2)
- MRM3 (mitochondrial rRNA methyltransferase 3)
- MYG1 (MYG1 exonuclease)
- NOL8 (nucleolar protein 8)
- NOP2 (NOP2 nucleolar protein)
- NVL (nuclear VCP-like)
- PDCD11 (programmed cell death 11)
- PIN4 (peptidylprolyl cis/trans isomerase, NIMA-interacting 4)
- PWP1 (PWP1 homolog, endonuclein)
- RBFA (ribosome binding factor A (putative))
- REXO4 (REX4 homolog, 3'-5' exonuclease)
- RNase_MRP
- RPF1 (ribosome production factor 1 homolog)
- RPF2 (ribosome production factor 2 homolog)
- RPL14 (ribosomal protein L14)
- RPL5 (ribosomal protein L5)
- RPL7 (ribosomal protein L7)
- RPS16 (ribosomal protein S16)
- RPS24 (ribosomal protein S24)
- RPS28 (ribosomal protein S28)
- RPS6 (ribosomal protein S6)
- RRP15 (ribosomal RNA processing 15 homolog)
- RRP1B (ribosomal RNA processing 1B)
- RRP9 (ribosomal RNA processing 9, U3 small nucleolar RNA binding protein)
- SBDS (SBDS ribosome maturation factor)
- SKIV2L2 (Ski2 like RNA helicase 2)
- TBL3 (transducin beta like 3)
- TFB1M (transcription factor B1, mitochondrial)
- TSR3 (TSR3 ribosome maturation factor)
- UTP11 (UTP11, small subunit processome component homolog)
- UTP18 (UTP18, small subunit processome component)
- UTP20 (UTP20, small subunit processome component)
- WDR36 (WD repeat domain 36)
- WDR55 (WD repeat domain 55)

Genes annotated directly: involved in, IBA (16):
- BYSL (bystin like)
- DDX1 (DEAD-box helicase 1)
- DDX10 (DEAD-box helicase 10)
- DDX49 (DEAD-box helicase 49)
- EBNA1BP2 (EBNA1 binding protein 2)
- GLTSCR2 (glioma tumor suppressor candidate region gene 2)
- HNRNPM (heterogeneous nuclear ribonucleoprotein M)
- IMP3 (IMP3, U3 small nucleolar ribonucleoprotein, homolog (yeast))
- MRTO4 (MRT4 homolog, ribosome maturation factor)
- MYEF2 (myelin expression factor 2)
- NOL6 (nucleolar protein 6)
- NSUN2 (NOP2/Sun RNA methyltransferase family member 2)
- PIH1D2 (PIH1 domain containing 2)
- POP4 (POP4 homolog, ribonuclease P/MRP subunit)
- RPS27 (ribosomal protein S27)
- RPS27L (ribosomal protein S27 like)

Genes annotated directly: involved in, IBA; IEA (5):
RPS7 NSUN4 RRP7A WBSCR22 LYAR

Genes annotated directly: involved in, IEA; IBA (4):
- ESF1 (ESF1 nucleolar pre-rRNA processing protein homolog)
- IMP4 (IMP4 homolog, U3 small nucleolar ribonucleoprotein)
- UTP14A (UTP14A small subunit processome component)
- UTP15 (UTP15, small subunit processome component)

Complexes and other annotated entities (2):
- RNase MRP: involved in, IEA
- lncRNA (ENSGALG00010008743.1): involved in, IEA

Further genes annotated to more specific terms (68):
AATF, BMS1, C1D, DDX18, DDX52, DDX54, DDX55, DHX37, DKC1, EIF6, EMG1, ERI2, ERI3, EXOSC1, EXOSC10, EXOSC2, EXOSC8, FCF1, FDXACB1, LOC100857859, LSM6, MAK16, METTL15, METTL25B, NAT10,
NOB1, NOC4L, NOL10, NOL11, NOL7, NOL9, NOP14, NSA2, NSUN5, PAK1IP1, PES1, POP1, PRKDC, PWP2, RBM34, REXO1, REXO5, RIOK1, RIOK2, RIOK3, RPL35, RPL37, RPL7A, RPS13, RPS21,
RPUSD1, RPUSD2, RPUSD4, RRS1, SDE2, SLX9, SPOUT1, SRFBP1, TFB2M, URB1, UTP23, UTP3, UTP4, UTP6, WDR12, WDR43, ZCCHC4, ZNHIT6

Identifier: GO:0006364
Parent terms: is a RNA processing; is a rRNA metabolic process; part of ribosome biogenesis
Child terms with annotated genes: rRNA modification (23); maturation of 5.8S rRNA (29); maturation of LSU-rRNA (25); endonucleolytic cleavage of tricistronic rRNA transcript (SSU-rRNA, 5.8S rRNA, LSU-rRNA) (16); rRNA 5'-end processing (3); maturation of SSU-rRNA (39); rRNA 3'-end processing (11)
